ornithine carbamoyltransferase inhibitor complex
Aspergillus nidulans FGSC A4, Gene Ontology annotations

A protein complex which is capable of ornithine carbamoyltransferase inhibitor activity.

Identifier: GO:1903269
Parent terms: is a catalytic complex
Aspect: cellular component
Evidence codes: IEA electronic annotation

Genes annotated directly (1):
- agaA: part of, IEA
